interferon regulatory factor complex
Homo sapiens, Harmonizome dataset COMPARTMENTS Text-mining Protein Localization Evidence Scores

A protein complex that consists of two interferon regulatory proteins (IRFs); may be homodimeric or heterodimeric. The activation of a latent closed conformation of IRF in the cytoplasm is triggered by phosphorylation of Ser/Thr residues in a C-terminal region. Phosphorylation stimulates the C-terminal autoinhibitory domain to attain a highly extended conformation triggering dimerization through extensive contacts to a second subunit. (Gene Ontology, GO_0097071)

Set type: cellular component
Association: protein-cellular component associations from automated text-mining of biomedical literature
Measurement: association by text-mining

Genes (96):
IRF2, IRF1, IRF7, IRF3, IRF5, IRF4, IRF9, IRF8, IFNA21, IFNA1, IFNA17, BTN3A3, IFNA4, TLR8, TBK1, RIGI, TLR3, IFNB1, IFNA14, IFNA2, MYD88, AIM2, RNF14, BTN3A2, STAT1,
TLR4, TLR7, TLR9, TIRAP, TAPBPL, IKBKE, ISG20, TLR5, STAT2, MAVS, IFNA13, TREM1, ELF4, ZBP1, LRRFIP1, ECSIT, TLR1, MAP3K10, PDLIM2, IRAK4, LTBR, GBP2, MIB2, CACTIN, SPRR2A,
TLR2, IFNAR2, MAP3K8, FOXA3, PURA, PSMB9, TRIM21, CIITA, SH2D3A, IFNA7, RNASEL, YME1L1, IFNGR2, IFNL1, IL6, FOXO3, TICAM1, IFI16, IFIH1, RIPK3, COPS2, MAP4K2, JUN, PRDM1, CREBBP,
CXCL10, IRF6, HAPLN1, NDUFB9, EIF2AK2, CARD17P, MX1, DHFR, MX2, E2F3, TAB1, POU2F3, TRIM24, ISG15, WARS1, TP53, CD200, PITX1, VIL1, SP100, ATF6
